Organism: Mus musculus
Source: Alliance of Genome Resources disease annotations
Evidence codes: IEA electronic annotation

Associated genes (1):
- Phgdh (3-phosphoglycerate dehydrogenase): implicated via orthology, IEA based on PHGDH (Hsa), Phgdh (Dme)

Disease: PHGDH deficiency
A serine deficiency that has material basis in deficiency of phosphoglycerate dehydrogenase which results in a disruption of L-serine biosynthesis.
Identifier: DOID:0050722
Synonyms: PHGDHD; phosphoglycerate dehydrogenase deficiency
Parent terms: is a serine deficiency; is a microcephaly; is a visual epilepsy; is a carbohydrate metabolic disorder; is a Psychomotor Disorders
